Leukemia, Myelomonocytic, Juvenile
Homo sapiens, Comparative Toxicogenomics Database

Identifier: MESH:D054429

Marker or mechanism genes (19):
- GATA2 (GATA binding protein 2): PMID 26457647
- NF1 (neurofibromin 1): PMID 22315502, 26457647, 26457648
- EZH2 (enhancer of zeste 2 polycomb repressive complex 2 subunit): PMID 26457647
- PTPN11 (protein tyrosine phosphatase non-receptor type 11): PMID 22315502, 26457647
- DNMT3A (DNA methyltransferase 3 alpha): PMID 26457647
- ASXL1 (ASXL transcriptional regulator 1): PMID 26457647
- RRAS (RAS related): PMID 26457647
- ZRSR2 (zinc finger CCCH-type, RNA binding motif and serine/arginine rich 2): PMID 26457647
- CSF2 (colony stimulating factor 2): PMID 22315502
- CBL (Cbl proto-oncogene): PMID 20694012, 22315502, 26457647
- RRAS2 (RAS related 2): PMID 26457647
- RUNX1 (RUNX family transcription factor 1): PMID 26457647
- JAK3 (Janus kinase 3): PMID 23832011
- SETBP1 (SET binding protein 1): PMID 23832011, 26457647
- RAC2 (Rac family small GTPase 2): PMID 26457648
- NRAS (NRAS proto-oncogene, GTPase): PMID 19775298, 26457647
- SH2B3 (SH2B adaptor protein 3): PMID 26457647
- KRAS (KRas proto-oncogene, GTPase): PMID 26457647
- ARHGAP26 (Rho GTPase activating protein 26): OMIM 607785
